mir122
Homo sapiens, Harmonizome dataset GeneRIF Biological Term Annotations

microRNA 122. microRNAs (miRNAs) are short (20-24 nt) non-coding RNAs that are involved in post-transcriptional regulation of gene expression in multicellular organisms by affecting both the stability and translation of mRNAs. miRNAs are transcribed by RNA polymerase II as part of capped and polyadenylated primary transcripts (pri-miRNAs) that can be either protein-coding or non-coding. The primary transcript is cleaved by the Drosha ribonuclease III enzyme to produce an approximately 70-nt stem-loop precursor miRNA (pre-miRNA), which is further cleaved by the cytoplasmic Dicer ribonuclease to generate the mature miRNA and antisense miRNA star (miRNA*) products. The mature miRNA is incorporated into a RNA-induced silencing complex (RISC), which recognizes target mRNAs through imperfect base pairing with the miRNA and most commonly results in translational inhibition or destabilization of the target mRNA. The RefSeq represents the predicted microRNA stem-loop. [provided by RefSeq, Sep 2009] (NCBI Entrez Gene Database, 406906)

Set type: biological term
Association: gene-biological term associations from literature-supported statements describing functions of genes
Measurement: association by literature curation

Genes (51):
- AGO2 (argonaute RISC catalytic component 2)
- AKT1 (AKT serine/threonine kinase 1)
- BACH1 (BTB domain and CNC homolog 1)
- BCL2L2 (BCL2 like 2)
- CCHCR1 (coiled-coil alpha-helical rod protein 1)
- CCND1 (cyclin D1)
- CCNG1 (cyclin G1)
- CPT1A (carnitine palmitoyltransferase 1A)
- CTNNB1 (catenin beta 1)
- CUX1 (cut like homeobox 1)
- DDX6 (DEAD-box helicase 6)
- DICER1 (dicer 1, ribonuclease III)
- EGFR (epidermal growth factor receptor)
- FUT8 (fucosyltransferase 8)
- GRHL1 (grainyhead like transcription factor 1)
- HMOX1 (heme oxygenase 1)
- IFNA2 (interferon alpha 2)
- IGF1R (insulin like growth factor 1 receptor)
- IL1A (interleukin 1 alpha)
- MIR122 (microRNA 122)
- MIR130A (microRNA 130a)
- MIR145 (microRNA 145)
- MIR195 (microRNA 195)
- MIR199A1 (microRNA 199a-1)
- MIR21 (microRNA 21)
- MIR22 (microRNA 22)
- MIR223 (microRNA 223)
- MIR224 (microRNA 224)
- MIR34A (microRNA 34a)
- MIR370 (microRNA 370)
- MIR542 (microRNA 542)
- MVK (mevalonate kinase)
- MYC (MYC proto-oncogene, bHLH transcription factor)
- NDRG3 (NDRG family member 3)
- NOD2 (nucleotide binding oligomerization domain containing 2)
- NR1I3 (nuclear receptor subfamily 1 group I member 3)
- P4HA1 (prolyl 4-hydroxylase subunit alpha 1)
- PEG10 (paternally expressed 10)
- PPARG (peroxisome proliferator activated receptor gamma)
- PRKAA1 (protein kinase AMP-activated catalytic subunit alpha 1)
- PTTG1IP (PTTG1 interacting protein)
- SOCS1 (suppressor of cytokine signaling 1)
- SOCS3 (suppressor of cytokine signaling 3)
- TARBP2 (TARBP2 subunit of RISC loading complex)
- TENT2 (terminal nucleotidyltransferase 2)
- TNP2 (transition protein 2)
- TP53 (tumor protein p53)
- TRPV6 (transient receptor potential cation channel subfamily V member 6)
- WNT1 (Wnt family member 1)
- XRN1 (5'-3' exoribonuclease 1)
- XRN2 (5'-3' exoribonuclease 2)
